ribosome
Caenorhabditis elegans, Gene Ontology annotations

An intracellular organelle, about 200 A in diameter, consisting of RNA and protein. It is the site of protein biosynthesis resulting from translation of messenger RNA (mRNA). It consists of two subunits, one large and one small, each containing only protein and RNA. Both the ribosome and its subunits are characterized by their sedimentation coefficients, expressed in Svedberg units (symbol: S). Hence, the prokaryotic ribosome (70S) comprises a large (50S) subunit and a small (30S) subunit, while the eukaryotic ribosome (80S) comprises a large (60S) subunit and a small (40S) subunit. Two sites on the ribosomal large subunit are involved in translation, namely the aminoacyl site (A site) and peptidyl site (P site). Ribosomes from prokaryotes, eukaryotes, mitochondria, and chloroplasts have characteristically distinct ribosomal proteins.

Identifier: GO:0005840
Parent terms: is a intracellular membraneless organelle
Child terms with annotated genes: organellar ribosome (66); cytosolic ribosome (92); ribosomal subunit (143)
Aspect: cellular component
Evidence codes: IBA biological aspect of ancestor; IEA electronic annotation; ISS sequence or structural similarity

Genes annotated directly (4):
- mrps-7 (Small ribosomal subunit protein uS7m): is active in, IBA
- rps-28 (Small ribosomal subunit protein eS28): located in, IEA | part of, ISS
- rps-26 (Small ribosomal subunit protein eS26): located in, IEA | part of, ISS
- rps-5 (Small ribosomal subunit protein uS7): is active in, IBA

Genes annotated directly: located in, IEA (111):
fau-1 mrpl-11 mrpl-12 mrpl-16 mrpl-17 mrpl-18 mrpl-19 mrpl-2 mrpl-20 mrpl-21 mrpl-22 mrpl-23 mrpl-24 mrpl-35 mrpl-36 mrpl-37 mrpl-49 mrpl-9 mrps-11 mrps-14 mrps-16 mrps-18.C mrps-18A mrps-18C mrps-2
mrps-21 mrps-23 mrps-30 mrps-5 mrps-6 mrps-9 rpl-10L rpl-11.1 rpl-11.2 rpl-12 rpl-13 rpl-14 rpl-15 rpl-17 rpl-18 rpl-18A rpl-19 rpl-21 rpl-22 rpl-23 rpl-23A.1 rpl-23A.2 rpl-26 rpl-27 rpl-27A
rpl-28 rpl-29 rpl-3 rpl-31 rpl-32 rpl-34 rpl-35 rpl-35A rpl-36 rpl-36A rpl-37.1 rpl-37.2 rpl-37A rpl-38 rpl-39 rpl-4 rpl-41.1 rpl-41.2 rpl-5 rpl-6 rpl-8 rpl-9 rplp-1 rplp-2.1 rplp-2.2
rps-11 rps-12 rps-13 rps-14 rps-15 rps-15A rps-16 rps-17 rps-18 rps-19 rps-2 rps-20 rps-21 rps-24 rps-27 rps-27A rps-29 rps-3A rps-4 rps-6 rps-7 rps-8 rpsa-1 rrn-4.1 rrn-4.10
rrn-4.11 rrn-4.12 rrn-4.13 rrn-4.14 rrn-4.15 rrn-4.6 rrn-4.7 rrn-4.8 rrn-4.9 ubq-2 Y54G11A.17

Genes annotated directly: is active in, IBA | located in, IEA (5):
rpl-13A, rps-23, mrpl-4, mrpl-13, mrps-12

Further genes annotated to more specific terms (58):
abcf-3, adr-1, C16C8.14, C16C8.16, C16C8.20, C16C8.4, C24D10.6, dap-3, F14D2.11, F52C6.2, F52C6.3, gcn-1, metl-17, mrpl-1, mrpl-10, mrpl-15, mrpl-28, mrpl-30, mrpl-32, mrpl-34, mrpl-38, mrpl-40, mrpl-41, mrpl-44, mrpl-46,
mrpl-47, mrpl-48, mrpl-50, mrpl-51, mrpl-53, mrpl-54, mrpl-55, mrps-10, mrps-15, mrps-17, mrps-18B, mrps-22, mrps-24, mrps-25, mrps-26, mrps-28, mrps-31, mrps-34, mrps-35, pelo-1, rpl-10a, rpl-24, rpl-30, rpl-7, rpl-7A,
rplp-0, rps-10, rps-25, rps-3, rps-9, T07A9.14, ubq-1, Y95D11A.1
